Dap
Caenorhabditis elegans, WormBase anatomy annotations

embryonic cell

Identifier: WBbt:0006210
Parent terms: is a embryonic cell

Genes expressed here (6):
- pes-1 (Forkhead box protein pes-1): WBPaper00040986; WBPaper00001926
- fkh-2 (Forkhead box protein fkh-2): WBPaper00004461
- pal-1 (Homeobox protein pal-1): WBPaper00040986; WBPaper00004499
- hnd-1 (Hand transcription factor 1): WBPaper00006002
- hlh-1 (Myoblast determination protein 1 homolog): WBPaper00040986; WBPaper00031983
- hlh-2 (Helix-loop-helix protein hlh-2): WBPaper00002826

Genes expressed here: WBPaper00040986 (24):
pbrm-1, skr-8, nfyb-1, lin-13, ZK185.1, saeg-2, his-72, sma-9, sdz-28, B0310.2, cdc-5L, die-1, ceh-41, sea-1, F16B12.6, hlh-26, hmg-1.2, mml-1, hsp-3, lsy-27, ceh-21, swsn-7, myrf-2, tbx-11
